# blood microparticle (GO:0072562)

Organism: Homo sapiens
Source: miEAA, GO Annotations mature

microRNAs (1):
hsa-miR-19b-3p
